histone H4R3 demethylase activity
Canis lupus familiaris, Gene Ontology annotations

Catalysis of the removal of the methyl group from a modified arginine residue at position 3 of the histone H4 protein. This is a dioxygenase reaction that is dependent on Fe(II) and 2-oxoglutarate.

Identifier: GO:0033749
Synonyms: histone demethylase activity (H4-R3 specific); histone H4-methyl-arginine-3 demethylase activity; histone H4R3me demethylase activity
Parent terms: is a 2-oxoglutarate-dependent dioxygenase activity; is a histone H4 demethylase activity
Aspect: molecular function
Evidence codes: IBA biological aspect of ancestor; IEA electronic annotation

Genes annotated directly (1):
- JMJD6 (jumonji domain containing 6, arginine demethylase and lysine hydroxylase): enables, IBA; IEA
